# Lipogranulomatosis

Organism: Homo sapiens
Source: Enrichr library Rare Diseases GeneRIF ARCHS4 Predictions
Set type: genes associated with a disease
Resource: https://www.ncbi.nlm.nih.gov/gene/about-generif

Genes (200):
AC013444.1, N4BP1, TRAF1, TOM1, ADPRH, SOD2, CCL3L3, MAN2B1, ACP5, TLR2, B4GALT5, PARP12, GBP1, RAB35, MAPKAPK2, EMILIN2, SIRPA, MSC, HEXB, PIK3R5, TICAM1, CREG1, PIM3, SBNO2, SOCS3,
FLVCR2, PLEKHM2, STX11, PLAUR, SAMSN1, ARHGAP31, AQP9, MS4A7, LILRB3, DRAM1, GPR84, DUSP5, NFKBIE, TNFAIP2, ARID5A, CH507-9B2.1, CD4, TNFRSF1B, RNF19B, FNIP2, PTPRJ, USP12, NCF2, ICAM1, CXCL3,
LILRA3, NEURL3, SQOR, ATP13A3, NFKB2, CYTH1, ADGRE2, STK40, CD40, ADA2, CASP5, HELZ2, LYN, IL10, CXCL16, LACTB, TMEM127, SLAMF1, ZC3H12A, CHMP4B, SERPINB8, TNF, PSAP, SERPINB2, ACOD1,
SIGLEC9, PPP1R18, NINJ1, CD68, IER3, ELL, SPHK1, CTSS, IL6, LCP2, CYBB, SIGLEC1, SLC2A6, LILRB2, LAPTM5, NPL, PTPN1, RAB7B, RASSF5, TRIM25, NIPAL4, LILRB1, IL10RA, IRAK2, GPR137B,
HCK, LILRB4, CCRL2, CD163, ZNFX1, CD86, ITGAX, PIK3AP1, CCL3, GPR132, CTSL, PFKFB3, SPSB1, GRAMD1A, THEMIS2, CSRNP1, FCGRT, CEBPB, LITAF, OASL, PRKCD, ACSL1, CTSB, EHD1, TLR4,
ELF4, NLRP3, GRN, PLA2G7, AOAH, DENND5A, MGAT1, TFEC, IFIH1, ADORA2A, IL27, METRNL, SLC43A2, AMPD3, BCL3, OSCAR, SLC15A3, RIPK1, NOD2, CTSZ, CHST11, MYO9B, INSIG1, IL1RN, MAP3K8,
TYMP, FTL, TLR8, NFKB1, MMP19, LHFPL2, SUSD6, SNX9, SRC, SOCS1, RAPGEF1, IFI30, FCER1G, FFAR3, IRF5, TAP1, PLEK, GM2A, OGFRL1, IFNGR2, MOB3C, GNS, TNFAIP8, RELB, CCR1,
PLEKHO2, SLAMF7, C5AR1, CXCL8, DHX58, LAMP1, C3AR1, CD83, UNC93B1, ZNRF2, GBP2, BCL2A1, TNIP1, GCH1, PLEKHO1, AP5B1, NFKBIZ, KMO, BACH1, CCR5, ACTR3, PILRA, FOSL2, IL15RA, PTGS2
